GO term: negative regulation of extrinsic apoptotic signaling pathway via death domain receptors
Species: Mus musculus
Database: Gene Ontology annotations
Description: Any process that stops, prevents or reduces the frequency, rate or extent of extrinsic apoptotic signaling pathway via death domain receptors.
Identifier: GO:1902042
Synonyms: down regulation of extrinsic apoptotic signaling pathway via death domain receptors; down-regulation of extrinsic apoptotic signaling pathway via death domain receptors; downregulation of extrinsic apoptotic signaling pathway via death domain receptors
Parent terms: is a regulation of extrinsic apoptotic signaling pathway via death domain receptors; is a negative regulation of extrinsic apoptotic signaling pathway
Regulates: negatively regulates extrinsic apoptotic signaling pathway via death domain receptors
Child terms with annotated genes: negative regulation of TRAIL-activated apoptotic signaling pathway (1)
Aspect: biological process
Evidence codes: IBA biological aspect of ancestor; IDA direct assay; IEA electronic annotation; IGI genetic interaction; IMP mutant phenotype; ISO sequence orthology; ISS sequence or structural similarity; NAS non-traceable author statement

Genes annotated directly (21):
- Bcl2l1 (BCL2-like 1): acts upstream of or within, ISO (occurs in neuroblast (sensu Vertebrata)) PMID:26582200
- Cflar (CASP8 and FADD-like apoptosis regulator): acts upstream of or within, ISO PMID:26582200 | involved in, ISO
- Dapk1 (death associated protein kinase 1): acts upstream of or within, IDA PMID:11485996
- Ddx3x (DEAD box helicase 3, X-linked): involved in, ISS; ISO
- Faim (Fas apoptotic inhibitory molecule): acts upstream of or within, IDA PMID:10075978 | involved in, IBA
- Faim2 (Fas apoptotic inhibitory molecule 2): acts upstream of or within, ISO (occurs in neuroblast (sensu Vertebrata)) PMID:26582200 | involved in, IBA
- Faiml (Fas apoptotic inhibitory molecule like): involved in, IBA
- Grina (glutamate receptor, ionotropic, N-methyl D-aspartate-associated protein 1 (glutamate binding)): involved in, IBA
- Gsk3b (glycogen synthase kinase 3 beta): involved in, ISS; IEA; ISO
- Hgf (hepatocyte growth factor): acts upstream of or within, IDA PMID:15314156
- Hmgb2 (high mobility group box 2): acts upstream of or within, IMP (negatively regulates extrinsic apoptotic signaling pathway via death domain receptors) PMID:19139395
- Itprip (inositol 1,4,5-triphosphate receptor interacting protein): acts upstream of or within, IGI with Dapk1 (negatively regulates extrinsic apoptotic signaling pathway via death domain receptors) PMID:20053891
- Pea15a (proliferation and apoptosis adaptor protein 15A): acts upstream of or within, IDA PMID:10588860 | involved in, IBA; IEA; ISO
- Raf1 (Raf1 proto-oncogene, serine/threonine kinase): acts upstream of or within, IGI with Fas (negatively regulates extrinsic apoptotic signaling pathway via death domain receptors) PMID:16365167; IGI with Fasl (negatively regulates extrinsic apoptotic signaling pathway via death domain receptors) PMID:16365167; IMP (negatively regulates extrinsic apoptotic signaling pathway via death domain receptors) PMID:16365167
- Rffl (ring finger and FYVE like domain containing protein): involved in, ISS; IBA; IEA; ISO
- Rnf34 (ring finger protein 34): involved in, ISS; IBA; IEA; ISO
- Sfrp2 (secreted frizzled-related protein 2): involved in, IDA PMID:9391078
- Tmbim1 (transmembrane BAX inhibitor motif containing 1): involved in, ISS; IBA; ISO
- Tnfaip3 (tumor necrosis factor, alpha-induced protein 3): involved in, NAS PMID:15962316; IEA; ISO
- Tnfrsf22 (tumor necrosis factor receptor superfamily, member 22): acts upstream of or within, IDA PMID:12466268 | involved in, IEA
- Tnfrsf23 (tumor necrosis factor receptor superfamily, member 23): acts upstream of or within, IDA PMID:12466268 | involved in, IEA

Genes annotated directly: involved in, IEA; ISO (5):
- Brca1 (breast cancer 1, early onset)
- Fgb (fibrinogen beta chain)
- Gpx1 (glutathione peroxidase 1)
- Hmox1 (heme oxygenase 1)
- Icam1 (intercellular adhesion molecule 1)

Genes annotated directly: involved in, ISO (4):
Fga, Fgg, Nol3, Serpine1

Further genes annotated to more specific terms (1):
Park7
